Organism: Xenopus tropicalis
Source: Gene Ontology annotations
Aspect: molecular function
Evidence codes: IEA electronic annotation

Genes annotated directly (1):
- crym (crystallin mu): enables, IEA

GO term: pyrroline-2-carboxylate reductase activity
Catalysis of the reaction: L-proline + NAD(P)+ = 1-pyrroline-2-carboxylate + NAD(P)H + H+.
Identifier: GO:0050241
Parent terms: is a oxidoreductase activity, acting on the CH-NH group of donors, NAD or NADP as acceptor
